very long-chain fatty acyl-CoA hydrolase activity
Homo sapiens, Gene Ontology annotations

Catalysis of the reaction: a very long-chain fatty acyl-CoA + H2O = a very long-chain fatty acid + CoA + H+. A very long-chain fatty acid has an aliphatic tail containing more than 22 carbons.

Identifier: GO:0052817
Parent terms: is a fatty acyl-CoA hydrolase activity
Aspect: molecular function
Evidence codes: EXP inferred from experiment; IDA direct assay; IEA electronic annotation

Genes annotated directly (4):
- ABCD3 (ATP binding cassette subfamily D member 3): enables, EXP PMID:29397936
- BAAT (bile acid-CoA:amino acid N-acyltransferase): enables, IDA PMID:12810727; IEA
- ABCD2 (ATP binding cassette subfamily D member 2): enables, EXP PMID:29397936; IEA
- ABCD1 (ATP binding cassette subfamily D member 1): enables, EXP PMID:29397936; EXP PMID:33500543; IEA
